Organism: Homo sapiens
Source: Harmonizome dataset GeneRIF Biological Term Annotations
Set type: biological term
Association: gene-biological term associations from literature-supported statements describing functions of genes
Measurement: association by literature curation

Genes (1630):
ABCB1, ABCB6, ABCC1, ABCC4, ABCC6, ABCE1, ABCG2, ABI1, ABL1, ACACA, ACHE, ACKR5, ACOD1, ACP5, ACRBP, ACTB, ACVR1C, ADA, ADAM17, ADAR, ADIPOQ, ADM, ADRA1B, ADRM1, AFF1,
AGBL2, AGER, AGO1, AGO2, AGPS, AGR2, AGT, AGXT, AHCYL1, AHR, AHSA1, AIFM1, AIM2, AIMP1, AIPL1, AKAP12, AKAP9, AKR1B10, AKR1C3, AKT1, AKT2, ALDH1L1, ALDH3A1, ALG2, ALKBH2,
ALOX15B, AMH, ANAPC11, ANAPC2, ANGPT1, ANKHD1, ANLN, ANO1, ANP32CP, ANPEP, ANXA1, ANXA2, AOC1, AP3M1, APBB1, APC, APEX1, APOA1, APOBEC1, APOC1, APOE, APP, AQP1, AR, ARB2A,
ARF4, ARF5, ARF6, ARFGAP1, ARHGEF10, ARID1A, ARID1B, ARL2, ASF1A, ASF1B, ASH2L, ATAD5, ATF3, ATF4, ATG7, ATM, ATP1A1, ATP2A3, ATP2B1, ATP6V0A2, ATP7B, ATR, ATRIP, AUNIP, AURKA,
AURKB, AVEN, BACE1, BACH1, BACH2, BAD, BAG3, BAG6, BANF1, BAP1, BARD1, BAX, BBC3, BCAP31, BCAR3, BCL2, BCL2L1, BCL2L11, BCL2L12, BCL3, BCL6, BGLAP, BIN1, BIRC5, BIRC6,
BIRC7, BLCAP, BLM, BLMH, BLVRA, BMAL1, BMI1, BMP2, BMP6, BMS1, BNIP3, BNIPL, BORA, BRAF, BRAP, BRCA1, BRCA2, BRD2, BRD4, BRD7, BRIP1, BSG, BTF3, BTG2, BTRC,
BUB1, BUB1B, BUB3, BZW1, C1QBP, C3, C5, C6, C7, C8B, C9, CA5A, CA5B, CACNA1G, CACUL1, CADM1, CALCA, CAMK2A, CAMK2G, CAMK2N1, CAMKK2, CANX, CAPN5, CAPRIN1, CARD10,
CARD11, CARM1, CASP2, CASP3, CASP7, CASP8, CASP8AP2, CASP9, CASZ1, CAV1, CBL, CBX5, CCAR1, CCAR2, CCDC154, CCDC6, CCK, CCL2, CCL20, CCL4, CCN2, CCN3, CCNA1, CCNA2, CCNB1,
CCNB1IP1, CCNB2, CCNC, CCND1, CCND2, CCND3, CCNE1, CCNE2, CCNG1, CCNG2, CCNI, CCNK, CCNT1, CD160, CD164, CD200R1, CD24, CD27, CD28, CD320, CD44, CD63, CD74, CD81, CDC14A,
CDC14B, CDC20, CDC23, CDC25A, CDC25B, CDC25C, CDC34, CDC37, CDC42, CDC42EP2, CDC5L, CDC6, CDC7, CDC73, CDCA3, CDCA7L, CDCA8, CDH1, CDK1, CDK11A, CDK11B, CDK14, CDK2, CDK20, CDK2AP1,
CDK4, CDK5, CDK5RAP2, CDK6, CDK7, CDK9, CDKN1A, CDKN1B, CDKN1C, CDKN2A, CDKN2AIP, CDKN2B, CDKN2C, CDKN2D, CDKN3, CDT1, CEBPA, CEBPB, CEBPD, CELF1, CELF2, CEND1, CENPA, CENPF, CENPM,
CENPT, CENPW, CEP152, CEP192, CEP55, CFTR, CGA, CHD6, CHEK1, CHEK2, CHFR, CHKA, CHRNA7, CHRNB2, CHTOP, CHUK, CIB1, CILK1, CIRBP, CIT, CIZ1, CKAP2, CKAP4, CKS1B, CKS1BP7,
CKS2, CLCN3, CLIC1, CLIC4, CLIP1, CLSPN, CLTA, CLU, CMTM4, CNOT6, CNOT6L, CNR1, CNR2, COMMD7, COPS5, CPAP, CPS1, CR1, CREB1, CREB3L1, CREBBP, CRH, CRHR2, CRKL, CRP,
CRYAB, CSE1L, CSF2, CSK, CSNK1D, CSNK1E, CSNK2A1, CSNK2B, CSTF2, CTBP1, CTBP2, CTCF, CTCFL, CTNNB1, CTNND1, CTNS, CUL1, CUL4A, CUL4B, CUX1, CX3CL1, CX3CR1, CXCL12, CXCL8, CXCR4,
CYB5A, CYP19A1, CYP1A1, CYP1B1, CYP26A1, CYP2B6, CYP2C9, CYP2D6, CYP3A4, CYP3A7, CYP7A1, DAB2, DAB2IP, DACH1, DBF4, DCAF1, DCK, DCLRE1A, DCLRE1C, DCN, DCP1A, DCUN1D3, DDAH1, DDB1, DDIT3,
DDR1, DDR2, DDX21, DDX3X, DDX6, DEFB4A, DEGS1, DEK, DESI2, DFFA, DHFR, DHX9, DIABLO, DIRAS3, DISC1, DKC1, DKK1, DKK2, DLC1, DLG1, DLGAP5, DLL1, DLL4, DLST, DMAP1,
DNAL1, DNMT1, DNMT3A, DNMT3B, DRD2, DROSHA, DSP, DTL, DTNA, DUOX2, DUSP1, DUSP12, DUT, DUX4L1, DYNLT1, DYRK1A, E2F1, E2F3, E2F4, E2F5, E2F6, E2F7, E2F8, E4F1, EBAG9,
EBF3, EBI3, ECRG4, ECT2, EDEM1, EDN1, EGF, EGFR, EGLN2, EGR1, EHMT2, EIF2AK2, EIF2S1, EIF3A, EIF4E, EIF4EBP1, EIF5, EIF6, ELAVL1, ELK1, ELOVL7, EME1, EMP1, EMSY, ENO1,
EP300, EPCAM, EPHA2, EPHB6, EPO, EPOR, ERBB2, ERBB4, ERBIN, ERCC1, ERH, ERO1A, ERP44, ESR1, ESR2, ESRRA, ESRRB, ESRRG, ESX1, ETS1, ETV4, ETV6, EVI5, EWSR1, EZH2,
F2, F2RL1, F7, FAAH, FABP3, FADD, FAM110B, FAM110C, FANCD2, FAS, FASLG, FASTKD4, FBP1, FBXO11, FBXO38, FBXO5, FBXW7, FCGRT, FECH, FGD4, FGF1, FGF13, FGF2, FGF23, FGF4,
FGF7, FGFR2, FH, FHIT, FKBP4, FKBP5, FLCN, FLNA, FLT1, FLT3, FLT4, FMR1, FOLR1, FOS, FOXA2, FOXD3, FOXJ3, FOXM1, FOXO1, FOXO3, FOXO4, FOXP1, FSCN1, FSHB, FSHR,
FUBP1, FUT4, FZR1, G2E3, GABPA, GABPB1, GADD45A, GADD45B, GADD45G, GADD45GIP1, GALC, GAP43, GAPDH, GATA2, GBF1, GCG, GDAP1, GDF15, GDF9, GDNF, GFUS, GH1, GJA1, GKN1, GLA,
GLI1, GLS, GMNN, GMPR2, GNAS, GNL3, GOLGA2, GOLIM4, GORASP1, GORASP2, GPSM1, GPX7, GRIN2A, GRK2, GRK5, GRN, GRPR, GSK3A, GSK3B, GSPT2, GSS, GSTA2, GSTA4, GSTP1, GTF2I,
H1-2, H1-4, H1-5, H2AX, H2AZ1, H3-4, H4C16, H6PD, HACD3, HAS1, HBEGF, HBP1, HCFC1, HCP5, HCRT, HDAC1, HDAC2, HDAC3, HDAC6, HECTD3, HES1, HGF, HIC1, HIF1A, HINFP,
HJURP, HK2, HLA-DQA1, HLA-DRB1, HLA-G, HLX, HMGA1, HMGA2, HMGB1, HMGB3, HMGN1, HMGN2, HMMR, HMOX1, HNF1A, HNF1B, HNRNPA1, HNRNPA2B1, HNRNPC, HNRNPD, HNRNPH1, HOXA10, HOXA11, HOXA5, HOXA9,
HOXB7, HOXC10, HPCA, HPGD, HPN, HPRT1, HPSE, HR, HRH4, HSD11B2, HSF1, HSF2, HSP90AA1, HSP90B1, HSPA4, HSPA5, HSPA8, HSPB1, HSPB2, HSPBP1, HTRA2, HTT, HUS1, HYAL1, HYPK,
ICOSLG, ID1, ID2, ID3, IDH1, IDH2, IER3, IER5, IFI16, IFI44, IFNB1, IGF1, IGF1R, IGF2, IGFBP3, IGFBP5, IHH, IKBKB, IKZF1, IKZF3, IL12A, IL18, IL1B, IL1R1, IL1RAP,
IL1RN, IL23A, IL24, IL2RG, IL3, IL4, IL4I1, IL6, IL7, ING2, ING3, ING4, INHA, INHBA, INHBB, INPP5D, INS, INSM1, IQGAP1, IREB2, IRF1, IRF5, IRS1, IRX5, ITGA6,
ITGAV, ITGB1, ITPR1, JAG1, JAK1, JAK2, JAK3, JPT1, JTB, JUN, KAT5, KAT7, KAT8, KCNA5, KCNAB1, KCNC4, KCNH1, KCNH2, KCNIP3, KDM2B, KDM4A, KDM4B, KDM6A, KDM8, KHDRBS1,
KIF11, KIF13A, KIF14, KIF23, KIF5A, KISS1, KITLG, KLF10, KLF4, KLF5, KLF6, KLK3, KLLN, KLRK1, KMT2A, KMT2E, KMT5A, KPNA2, KRAS, KRT23, LATS2, LCMT2, LCN2, LCP2, LDLRAP1,
LEFTY1, LEP, LEPR, LGALS3, LHCGR, LIMD1, LIMK1, LIMK2, LIN28A, LIN54, LIN9, LINC00312, LMNA, LMNB2, LMO4, LNX1, LPAR3, LPIN1, LPIN2, LRIG3, LRP6, LRPPRC, LRRK2, LTF, LTO1,
LYPLA1, LYPLA2, LZTS2, MACROD1, MACROH2A1, MAD1L1, MAD2L1, MAD2L1BP, MAD2L2, MADD, MAF, MAGEA2, MAGEA4, MAGEC1, MALAT1, MAOA, MAP2, MAP2K1, MAP2K2, MAP3K11, MAP3K12, MAP3K20, MAP3K5, MAP3K7, MAP4,
MAP4K1, MAPK1, MAPK12, MAPK14, MAPK3, MAPK7, MAPK8, MAPK9, MAPKAPK2, MAPT, MARCKS, MARK3, MARK4, MAVS, MAX, MAZ, MBD3, MCIDAS, MCL1, MCM10, MCM4, MCPH1, MCRS1, MDC1, MDM2,
MDM4, ME1, MECOM, MED1, MED13L, MED19, MEN1, MEOX2, METAP1, MFN2, MFSD12, MFSD2A, MGMT, MICA, MICU1, MIF, MIR1-1, MIR106B, MIR107, MIR122, MIR125A, MIR125B1, MIR128-1, MIR128-2, MIR130B,
MIR133B, MIR137, MIR139, MIR142, MIR145, MIR146A, MIR150, MIR155, MIR15A, MIR15B, MIR16-1, MIR17, MIR181A1, MIR185, MIR190A, MIR191, MIR192, MIR195, MIR199A1, MIR200B, MIR203A, MIR206, MIR20A, MIR21, MIR210,
MIR218-1, MIR221, MIR222, MIR223, MIR224, MIR23B, MIR26A1, MIR27A, MIR29A, MIR29C, MIR302A, MIR30A, MIR31, MIR331, MIR342, MIR34A, MIR34C, MIR365A, MIR367, MIR371A, MIR372, MIR373, MIR375, MIR378A, MIR383,
MIR424, MIR449A, MIR449B, MIR494, MIR497, MIR503, MIR7-1, MIR7-2, MIR7-3, MIR98, MIR99A, MIRLET7A1, MIRLET7C, MITF, MKI67, MMP1, MMP14, MMP2, MMP26, MMP3, MMP7, MMP9, MPG, MPO, MRE11,
MRPL41, MS4A3, MSH2, MSI1, MSRA, MSRB3, MST1R, MSTN, MT2A, MTBP, MTHFR, MTOR, MTR, MTRR, MUC1, MUC16, MUC4, MUS81, MX1, MXD3, MYB, MYBL2, MYC, MYCN, MYL2,
MYOCD, MYOD1, NAE1, NAGS, NANOG, NANOS3, NAPEPLD, NCAM1, NCKIPSD, NCOA1, NCOA2, NCOA3, NCOR1, NCOR2, NDEL1, NDN, NDRG1, NDRG2, NDRG4, NDUFA13, NEDD9, NEIL3, NEK2, NEK6, NEK7,
NEK8, NEWENTRY, NF2, NFATC2, NFE2L2, NFIC, NFKB1, NFKB2, NFYA, NFYB, NGFR, NHERF1, NIN, NINL, NKX3-1, NME1, NNMT, NOCT, NODAL, NOS2, NOS3, NOSIP, NOTCH1, NOTCH3, NOTCH4,
NOX4, NPAS2, NPAT, NPM1, NPY, NR0B2, NR1H2, NR1H3, NR1I2, NR3C1, NR4A1, NR5A2, NRP1, NRTN, NSA2, NSD2, NT5E, NTRK2, NUB1, NUCLEOLIN, NUDT15, NUDT9, NUMA1, NUMB, NUP98,
NUSAP1, OGG1, OPHN1, OPLAH, OPRL1, ORAI1, ORAI3, ORC1, ORC2, OSBPL1A, OSGIN1, OTC, OTX2, OVGP1, OXTR, P4HTM, PADI4, PAEP, PAFAH1B1, PAK4, PAK5, PARG, PARP1, PARP10, PARP2,
PAX6, PCBP1, PCBP2, PCBP4, PCID2, PCLAF, PCM1, PCNA, PDCD1, PDCD2L, PDCD4, PDCD5, PDCD6, PDCL3, PDE2A, PDGFRB, PDIA2, PDIA3, PDK1, PDLIM4, PEBP1, PECAM1, PEG3, PELP1, PER1,
PER2, PER3, PERP, PFKFB3, PGK1, PGR, PGRMC1, PHB1, PHF6, PHF8, PI3, PIAS4, PICALM, PIK3CA, PIK3CB, PIK3CG, PIK3R1, PIK3R3, PIM1, PIM2, PIM3, PIN1, PINX1, PIP, PKD1,
PKD2, PKMYT1, PKN2, PLA2G6, PLAC1, PLAGL2, PLCB1, PLCD1, PLIN3, PLK1, PLK2, PLK3, PLK4, PLPP2, PMAIP1, PML, POC1A, POC1B, POLB, POLD1, POLD3, POLH, POLL, POLM, POLR1A,
POLR1G, POLR2A, POLRMT, POR, POSTN, POT1, POU2F1, POU5F1, PPARA, PPARD, PPARG, PPARGC1A, PPARGC1B, PPIA, PPIB, PPM1B, PPM1D, PPP1CA, PPP1R12A, PPP1R13L, PPP1R15A, PPP1R1C, PPP2CA, PPP2CB, PPP2R1B,
PPP2R2A, PPP2R2B, PPP2R5C, PPP4C, PPP6C, PPRC1, PRCC, PRDM1, PRDX3, PRDX4, PRDX6, PREP, PRKAB1, PRKACB, PRKAR1A, PRKCA, PRKCB, PRKCD, PRKCE, PRKCH, PRKDC, PRL, PRMT1, PRMT5, PRMT6,
PRNP, PROM1, PRP4K, PRR11, PSEN1, PSMD10, PSMD14, PSMD9, PSME3, PSRC1, PTEN, PTGES3, PTGS2, PTHLH, PTK2, PTK6, PTN, PTOV1, PTP4A2, PTP4A3, PTPN11, PTPN2, PTPN6, PTTG1, QKI,
RAB11FIP2, RAB1A, RAB21, RAB23, RAB27A, RAB5A, RAB7A, RAC1, RAD17, RAD18, RAD23A, RAD23B, RAD50, RAD51, RAD51C, RAD54B, RAD9A, RAD9B, RAF1, RALA, RALB, RALBP1, RAN, RANBP2, RAP1A,
RAP1GDS1, RAPGEF1, RARB, RARRES1, RASSF1, RASSF3, RB1, RB1CC1, RBBP6, RBBP8, RBCK1, RBL1, RBL2, RBM24, RBM5, RBM8A, RBP5, RCC2, RDH12, RDH8, RECQL5, RELA, REST, RET, REV3L,
REXO2, RFWD3, RGCC, RHOA, RHOB, RHOBTB3, RHOG, RHOU, RIF1, RIGI, RIOK2, RIT1, RLBP1, RLN3, RNASEL, RND3, RNF114, RNF128, RNF138, RNF34, RNF8, ROCK1, RORA, RPA1, RPA2,
RPE65, RPL11, RPL23, RPL37, RPL6, RPRD1B, RPRM, RPS13, RPS27, RPS27A, RPS6KA2, RPS6KA3, RPS6KB1, RPS6KB2, RRM1, RRM2, RSAD2, RSF1, RTN4, RUMY1, RUNX1, RUNX2, RXFP1, RXRA, S100A1,
S100A11, S100A4, S100A6, S100A8, S100A9, S100P, SAMHD1, SASS6, SAT1, SATB1, SCN5A, SCRIB, SDC1, SDC4, SDHA, SDHB, SDHC, SDHD, SELL, SENP1, SENP3, SERPINA3, SERPINB5, SERPINE1, SERPINF1,
SF3B2, SF3B4, SFN, SGK1, SGTA, SH3GL1, SHCBP1, SIK3, SIRT1, SIRT2, SIRT3, SIRT6, SIX1, SKI, SKIL, SKP1, SKP2, SLBP, SLC12A2, SLC12A4, SLC17A5, SLC1A3, SLC20A1, SLC24A3, SLC25A1,
SLC25A43, SLC25A5, SLC26A3, SLC27A1, SLC2A1, SLC2A4, SLC34A1, SLC3A2, SLC5A1, SLC5A5, SLC6A4, SLC7A6, SLC8A1, SLIT2, SLPI, SMAD1, SMAD2, SMAD3, SMAD4, SMAD7, SMARCA2, SMARCA4, SMARCB1, SMARCD3, SMC1A,
SMPD2, SMYD2, SMYD3, SNAI2, SNCA, SNIP1, SNRNP200, SNX33, SOCS1, SOCS3, SOD1, SOD2, SON, SOS1, SOX17, SOX2, SOX9, SP1, SP3, SPAG5, SPAG8, SPARC, SPDEF, SPDYA, SPDYC,
SPIN1, SPIN2A, SPP1, SPRY2, SPTAN1, SPTBN1, SRC, SREBF1, SRPK2, SRPRB, SRSF1, SRSF2, SSBP1, SSH2, SSTR1, SSTR2, ST8SIA1, STAT1, STAT3, STAT5A, STAT5B, STAT6, STAU1, STGC3, STIL,
STIM1, STK11, STK3, STK35, STK38, STK38L, STK4, STMN1, STUB1, SULT1E1, SUMO1, SUMO2, SUMO3, SUPT7L, SUPV3L1, SUZ12, SYK, SYNCRIP, TACC2, TADA3, TAF1, TAF15, TAF1D, TAF5L, TAP1,
TAP2, TBC1D20, TBCA, TBCC, TBK1, TBP, TBX2, TBXT, TCF3, TCIM, TCP10L, TEC, TERF1, TERF2, TERT, TFAM, TFAP2A, TFDP1, TFDP3, TFE3, TFF1, TFPI, TFR2, TG, TGFA,
TGFB1, TGFB2, TGFB3, TH, THAP5, THBS1, THG1L, THOC1, THRB, TICRR, TIMELESS, TIMP1, TIMP2, TIMP3, TIPIN, TK1, TKTL1, TLK1, TLR2, TLR3, TLR4, TLR9, TMPO, TMPRSS11A, TNF,
TNFRSF6B, TNFSF10, TNFSF11, TNFSF13, TNNI3, TNPO1, TNPO3, TOP1, TOP2A, TP53, TP53AIP1, TP53BP1, TP53INP1, TP63, TP73, TPH2, TPM1, TPM2, TPO, TPPP, TPR, TPT1, TPX2, TRAP1, TRERF1,
TRIB3, TRIM28, TRIM32, TRIM39, TRIOBP, TRO, TRPV1, TRPV5, TRPV6, TRRAP, TSC1, TSC2, TSHR, TSKU, TSPY1, TTC28, TTK, TWIST1, TXLNG, TXN, TXNL4B, TYMS, UBA1, UBASH3A, UBD,
UBE2C, UBE2D3, UBE2K, UBE2L3, UBE2M, UBE4A, UBR1, UBR5, UBTF, UCA1, UCN, UCN2, UFD1, UGDH, UGT1A1, UHMK1, UHRF1, UHRF2, UIMC1, UNG, URGCP, USF1, USF2, USP16, USP17L2,
USP17L9P, USP22, VASP, VCAM1, VCP, VCPIP1, VDAC3, VDR, VEGFA, VENTX, VHL, VKORC1, VRK1, WAS, WDR3, WDR5, WEE1, WIF1, WNT1, WNT4, WNT5A, WRN, WT1, WTAP, WWOX,
XAF1, XBP1, XIAP, XPO1, XRCC2, XRCC5, YAP1, YBX1, YBX3, YEATS4, YPEL5, YWHAG, YWHAQ, YWHAQP4, YY1, YY1AP1, ZBTB16, ZBTB2, ZBTB33, ZBTB5, ZEB1, ZFX, ZG16B, ZMAT3, ZNF143,
ZNF24, ZNF266, ZNHIT1, ZPR1, ZW10

Set: cycle
